Organism: Homo sapiens
Source: GenCC gene-disease validity submissions

Genes (1):
- CCDC50 (coiled-coil domain containing 50): limited (autosomal dominant, Ambry Genetics); limited (unknown, Labcorp Genetics (formerly Invitae)) PMID:17503326 PMID:24875298

Disease: autosomal dominant nonsyndromic hearing loss 44
Identifier: MONDO:0011832
